microRNA set: P2ry4
Species: Mus musculus
Database: miEAA, miRTarBase mature

microRNAs (9):
- mmu-miR-10a-5p
- mmu-miR-10b-5p
- mmu-miR-1195
- mmu-miR-290a-5p
- mmu-miR-292a-5p
- mmu-miR-3089-5p
- mmu-miR-339-5p
- mmu-miR-665-3p
- mmu-miR-804
